Set: HSSCH2
Species: Homo sapiens
Database: Harmonizome dataset DepMap CRISPR Gene Dependency
Description: Malignant Peripheral Nerve Sheath Tumor cell line (Cancer Dependency Map)
Link: https://depmap.org/portal/cell_line/ACH-002066
Set type: cell line
Association: gene-cell line associations by sensitivity of cell line to gene knockdown
Measurement: relative cell proliferation

Genes (339):
SNAI1 ZNF587B MRTFB ARL14EP TRMT44 ING1 LMNB2 WFDC10B LBX2 MAP7D2 ARFGAP3 G2E3 MLYCD OR6X1 SCT OR4K5 SMCHD1 BTBD3 FRS2 BPGM EPO ST14 PHF3 HS2ST1 LMTK3
TRAM2 SLC25A46 STK32B B3GALT6 OR52I1 CUL4B LAMA4 GLCE TLR1 TXNDC17 RHOV SOS2 TMEM139 KCNMB4 OR51G2 NLGN2 ARHGEF1 PPP1R35 DAB2IP PNOC GANAB CDH2 KDM5A ZNF141 PIGM
PLEKHA3 DNAJC21 NANOGNB FNDC3B KLHDC9 TMCO6 EXT2 KCNK15 GGA3 KLK14 SLC9A4 MLNR SNX20 GRIN2C DDRGK1 ZNF488 HBE1 FGFR1 B3GAT3 KIR3DL2 SMARCAL1 NCSTN LARP4 SMARCC2 UFSP2
TMEM247 GYPC PHGDH NANOS3 REM2 SLC30A10 EXTL3 TRH IFI27L1 OR5P3 ZNF511 USP17L10 TMEM200B SERINC5 LRRC57 NEK1 SOX10 ALDH9A1 PPIG TP53INP2 NR2F2 KRTAP21-2 APOA4 NLRP14 ZNF565
ZW10 MAN2A1 CHRFAM7A POU4F2 TMEM98 AMBRA1 OR4K2 PGLYRP1 FTL TECRL CLEC2L EXT1 FAM47E LRRC26 PARP3 ZNF202 CCKAR SLC16A11 EPC2 CSRP1 USP12 CNBD2 ZNF397 NKAPD1 FBXO42
PRCP TENT5C ARHGEF4 VASP ARID1A NADK FAM170A C5orf46 GPRC5D NTRK3 TOMM34 TMEM178B POU3F3 OR13C2 ITGB3 MOGS RPL10L STT3A PCDHA7 ERICH5 ABRAXAS2 H2BC18 ANKRD10 GNG8 KCNAB2
CWC27 CHCHD3 OR8B8 ABCA10 LY6E NOL3 MGAT1 ODR4 S1PR1 EPG5 KPNA4 RWDD2B SLC9A8 MMD EXO1 GZF1 FXYD2 NKX3-1 AIPL1 ZNF680 EHMT1 RNF186 TRIP11 VEZF1 GPR4
IER5L SLC35B2 USP17L13 CYREN GMEB1 NSG1 CCDC6 IQSEC2 WFDC2 ABLIM2 SCX RIN2 IGSF6 MLH3 C19orf25 MRFAP1 PPP2R5C SPMIP7 OR5C1 ZNF784 FGF18 C3orf52 SEC11A RNF41 DSCC1
PIN1 GCFC2 OR51S1 TMPRSS4 TTC14 THOP1 ATP1B1 ATF7 EXOC6B PITPNM3 LBP HSPA14 CSK TCF24 ZNF281 PMVK ATG5 ASGR1 TRAPPC13 POMC CWF19L1 FANCL DIDO1 ZKSCAN7 PGC
SREBF2 PCDHA1 OR6B3 STK17A MAP1B FAM174C GTF3C6 TAB3 SPICE1 OR10G4 EMC2 SSR3 A3GALT2 ZFX ZNF468 SIGLEC7 CARD9 NEURL2 CMSS1 WNT8A KCNA5 STK39 C1QTNF5 CABIN1 DENND2B
TBX19 CDV3 ASH2L DPY19L1 CCDC93 LY9 FAM181B ECRG4 IMMT ACSM2A NBN SERPINA10 MST1R SPINK2 OR10G8 TTC5 FIS1 SPCS1 TCL1A OR8D4 B3GNT3 NOTCH2 POLR3D FANCM SACS
LYZL6 ISM1 ABCC12 ZNF219 DDX4 PIKFYVE OR4K17 MIOX EVA1A SCAF4 VPS36 SP9 C19orf73 GLRX3 DNAJC12 PPP2R2A RBM15B STRADB AGO3 PRKAR2A CRLF3 FKBP14 TMEM132B GFRA4 VASN
CMYA5 SHANK1 ZEB2 RNF185 PNPLA7 HDAC5 ESCO2 WNT5A PSKH2 CCNF H4C2 SIAH3 CXCR5 FANCF TASOR ZC3H3 CD74 METTL22 SIVA1 ABHD8 MTF1 PDGFB HSD17B12 ANKRD1 CYP2C19
DCAF12 PDZK1 ADGRL4 TRIR ABI3 TMEM119 PRIMA1 ZNF580 SULT1A2 HSP90AA1 NFRKB USP1 ASNS DLX4
